Organism: Homo sapiens
Source: Alliance of Genome Resources disease annotations
Evidence codes: IAGP association of genotype and phenotype

Associated genes (1):
- BMP15 (bone morphogenetic protein 15): implicated, IAGP

Disease: ovarian dysgenesis 2
A 46 XX gonadal dysgenesis that has material basis in mutation in the BMP15 gene on chromosome Xp11.
Identifier: DOID:0080494
Synonyms: BMP15-RELATED DISORDER; hypergonadotropic ovarian dysgenesis, X-linked; hypergonadotropic ovarian failure due to ovarian dysgenesis; ODG2
Parent terms: is a X-linked monogenic disease; is a 46 XX gonadal dysgenesis
